Organism: Homo sapiens
Source: miEAA, NPInter mature

microRNAs (14):
- hsa-miR-329-3p
- hsa-miR-337-3p
- hsa-miR-3139
- hsa-miR-708-3p
- hsa-miR-4320
- hsa-miR-3160-3p
- hsa-miR-1284
- hsa-miR-576-3p
- hsa-miR-362-3p
- hsa-miR-3202
- hsa-miR-940
- hsa-miR-615-3p
- hsa-miR-28-3p
- hsa-miR-4257

microRNA set: PGAM4
